Organism: Macaca mulatta
Source: Gene Ontology annotations
Aspect: molecular function
Evidence codes: IEA electronic annotation

Genes annotated directly (1):
- RHAG (Rh associated glycoprotein): enables, IEA

Further genes annotated to more specific terms (1):
AQP8

GO term: methylammonium transmembrane transporter activity
Enables directed movement of methylammonium, CH3NH2, from one side of a membrane to the other.
Identifier: GO:0015200
Parent terms: is a amine transmembrane transporter activity
Child terms with annotated genes: methylammonium channel activity (1)
